folic acid catabolic process (GO:0046657)
Mus musculus, miEAA, GO Annotations indirect mature

microRNAs (13):
mmu-miR-142a-5p mmu-miR-743a-3p mmu-miR-1892 mmu-miR-743b-3p mmu-miR-3473c mmu-miR-5120 mmu-miR-344d-3p mmu-miR-343 mmu-miR-3103-3p mmu-miR-340-5p mmu-miR-410-3p mmu-miR-344e-3p mmu-miR-126a-5p
